Organism: Danio rerio
Source: Gene Ontology annotations
Aspect: molecular function
Evidence codes: IEA electronic annotation

Genes annotated directly: enables, IEA (5):
abcc1 abcc10 abcc4 abcc6a abcc6b.2

GO term: ABC-type glutathione S-conjugate transporter activity
Catalysis of the reaction: an S-substituted glutathione(in) + ATP + H2O = an S-substituted glutathione(out) + ADP + phosphate + H+.
Identifier: GO:0015431
Synonyms: ATP-dependent glutathione S-conjugate export pump; GS-X pump; MRP1/GS-X pump
Parent terms: is a ABC-type transporter activity; is a sulfur compound transmembrane transporter activity
